# oleandrin

Organism: Homo sapiens
Source: Probes & Drugs

Targets (18):
- ATP1A1 (ATPase Na+/K+ transporting subunit alpha 1): inhibitor
- ATP1A2 (ATPase Na+/K+ transporting subunit alpha 2): inhibitor
- ATP1A3 (ATPase Na+/K+ transporting subunit alpha 3): inhibitor
- ATP1B1 (ATPase Na+/K+ transporting subunit beta 1): inhibitor
- ATP1B2 (ATPase Na+/K+ transporting subunit beta 2): inhibitor
- ATP1B3 (ATPase Na+/K+ transporting subunit beta 3): inhibitor
- BCL2 (BCL2 apoptosis regulator): degrader
- CXCL8 (C-X-C motif chemokine ligand 8): inhibitor
- EGF (epidermal growth factor): inhibitor
- EPHB2 (EPH receptor B2): activator
- MMP2 (matrix metallopeptidase 2): degrader, inhibitor
- MMP9 (matrix metallopeptidase 9): degrader, inhibitor
- MTOR (mechanistic target of rapamycin kinase): degrader
- NFKB1 (nuclear factor kappa B subunit 1): inhibitor
- NFKB2 (nuclear factor kappa B subunit 2): inhibitor
- NGF (nerve growth factor): inhibitor
- NOTCH1 (notch receptor 1): cellular pActivity 6.92
- RELA (RELA proto-oncogene, NF-kB subunit): inhibitor
